Organism: Rattus norvegicus
Source: Rat Genome Database disease ontology annotations
Evidence codes: ISO sequence orthology

Genes annotated directly (1):
- Smc1a (structural maintenance of chromosomes 1A): ISO from OMIM; ISO from ClinVar PMID:11877377

Disease: Cornelia de Lange syndrome 2
A Cornelia de Lange syndrome that has material basis in a mutation in the SMC1A gene, which encodes a subunit of the cohesin complex, on chromosome Xp11.
Identifier: DOID:0080506
Synonyms: CDLS2
Parent terms: is a X-linked dominant disease; is a Cornelia de Lange syndrome
